Organism: Homo sapiens
Source: Harmonizome dataset GeneSigDB Published Gene Signatures
Set type: PubMedID
Association: gene-PubMedID associations by PubMedID of publication reporting gene signature
Measurement: association by data aggregation

Genes (15):
BCL2 CCL22 CCND2 CCR7 CD44 CFLAR EGR1 IL2RA IL6 IRF4 LITAF NCF2 NOP14 RNU7-45P SLC2A5

Set: 15870177-FigureS3
Study: PMID:15870177
Link: http://genesigdb.org/genesigdb/signaturedetail.jsp?signatureId=15870177-FigureS3
